Disease: vitelliform macular dystrophy 2
Species: Homo sapiens
Database: GenCC gene-disease validity submissions
Identifier: MONDO:0007931

Genes (1):
- BEST1 (bestrophin 1): definitive (autosomal dominant, Ambry Genetics); strong (autosomal dominant, Labcorp Genetics (formerly Invitae)) PMID:10331951 PMID:10854112; supportive (autosomal dominant, Orphanet) PMID:16754206 PMID:20301346; definitive (autosomal dominant, G2P) PMID:9662395 PMID:9700209; 1 more
